Organism: Homo sapiens
Source: Harmonizome dataset HMDB Metabolites of Enzymes
Set type: metabolite
Association: protein-metabolite associations by manual literature curation
Measurement: association by literature curation

Genes (34):
APOA1, APOA4, APOA5, APOB, APOC3, APOE, CD36, CEL, CES1, CETP, CPT1A, CPT1B, CPT2, DGAT1, DGAT2, LIPA, LIPC, LIPE, LIPF, LIPG, LPL, MGLL, MOGAT1, MOGAT2, MOGAT3,
MTTP, P4HB, PLB1, PNLIP, PNLIPRP1, PNLIPRP2, PNPLA3, PNPLA4, SLC27A1

Set: TG(18:1(9Z)/20:2n6/20:3n6)
Link: http://www.hmdb.ca/metabolites/HMDB50049
